# monoamine oxidase activity

Organism: Macaca mulatta
Source: Gene Ontology annotations
Aspect: molecular function
Evidence codes: IEA electronic annotation

Catalysis of the reaction: RCH2NHR' + H2O + O2 = RCHO + R'NH2 + H2O2.

Genes annotated directly (3):
- MAOA (monoamine oxidase A): enables, IEA
- MAOB (monoamine oxidase B): enables, IEA
- RNLS (renalase, FAD dependent amine oxidase): enables, IEA

Further genes annotated to more specific terms (7):
DAO, VCAM1, AOC1, AOC2, DDO, IL4I1, LOC708053

Identifier: GO:0097621
Synonyms: amine:oxygen oxidoreductase (deaminating) activity
Parent terms: is a oxidoreductase activity, acting on the CH-NH2 group of donors, oxygen as acceptor
Child terms with annotated genes: primary methylamine oxidase activity (9)
